# HEC1B

Organism: Homo sapiens
Source: Harmonizome dataset CCLE Cell Line Gene CNV Profiles
Set type: cell line
Association: gene-cell line associations by copy number variation of gene across cell lines
Measurement: copy number variation by microarray

High copy number (652):
SCAP, PTH1R, MYL3, NRADDP, CCDC12, MIR138-1, ABHD5, TOPAZ1, DCAF1, IQCF6, TEX264, IQCF4P, IQCF1, IQCF3, IQCF5, GRM2, RBM15B, MANF, IQCF2, MIR4787, HEMK1, C3orf18, CISH, MAPKAPK3, RBM5-AS1,
NPRL2, ZMYND10, CYB561D2, TMEM115, HYAL3, NAA80, IFRD2, HYAL1, TUSC2, HYAL2, RBM6, MST1R, MON1A, RPL29, GPR62, PARP3, ABHD14A, PCBP4, RRP9, ACY1, ABHD14B, ABHD14A-ACY1, ELP6, SNRK, SNRK-AS1,
ANO10, MIR1226, POMGNT2, GASK1A, CSPG5, SETD2, CCR1, CXCR6, XCR1, LARS2, ZNF501, KIAA1143, ZNF502, KIF15, LTF, CCRL2, LIMD1, LIMD1-AS1, TGM4, ZDHHC3, LARS2-AS1, CCR2, CCR3, CCR5, RTP3,
MIR564, TMEM42, TMEM158, EXOSC7, CDCP1, CLEC3B, NBEAL2, GNAI2, SEMA3B, LSMEM2, SACM1L, LAPTM4A, MATN3, FAM74A4, KIF9, NDUFAF3, IMPDH2, MIR425, QARS, WDR6, MIR191, DALRD3, USP19, P4HTM, QRICH1,
PTPN23, ZNF660, ZNF35, ZNF197, FYCO1, NICN1, TCTA, AMT, LAMB2P1, KLHDC8B, LAMB2, CIMIP7, CCDC71, RAD54L2, APEH, MST1, DAG1, CDHR4, CACNA2D2, RNF123, AMIGO3, GMPPB, INKA1, MIR5193, IP6K1,
RASSF1, UBA7, CAMKV, TRAIP, LINC00691, NR1D2, TCAIM, ZNF445, RBM5, UBE2E2, THRB-AS1, MIR4792, THRB, DHX30, SEC22C, SS18L2, VIPR1, HIGD1A, ZBTB47, CYP8B1, ZNF662, KRABD1, ACKR2, NKTR, CCDC13-AS1,
CCDC13, KLHL40, HHATL, LYZL4, CCR9, LOC100132146, SLC6A20, PRSS50, TMIE, ALS2CL, CRIPTO, LRRC2, APRG1, GOLGA4, NKIRAS1, RPL15, UBE2E1, GNAT1, SEMA3F, SLC38A3, ARIH2, ARIH2OS, C3orf62, MIR4271, KLHL18,
ZKSCAN7, BSN-DT, BSN, IHO1, MIR711, COL7A1, UCN2, SLC26A6, TMEM89, UQCRC1, CELSR3, MIR4793, PRSS42P, FBXW12, TREX1, ATRIP, CCDC51, TMA7, PLXNB1, SLC25A20, DOCK3, FGFR1, CAMP, MIR4443, CDC25A,
CCK, LZTFL1, LINC00693, PFKFB4, RARB, KIF9-AS1, VENTXP7, USP4, RHOA, NCKIPSD, ZNF589, MAP4, SGO1-AS1, SGO1, RAB5A, EFHB, PP2D1, DCLK3, EPM2AIP1, TRANK1, LRRFIP2, MLH1, MIRLET7I, LINC01465, MON2,
MIR128-2, SMARCC1, SPINK8, NME6, OSBPL10-AS1, IP6K2, SDHAP1, LINC02693, GADL1, NEK10, SLC4A7, EOMES, VILL, MIR26A1, OXSM, LINC00692, NGLY1, TOP2B, MIR4442, TGFBR2, SHISA5, GPX1, PRKAR2A, SLC22A14, SLC22A13,
MYD88, OXSR1, ACAA1, DLEC1, PLCD1, KAT2B, STAC, EIF1B, MIR4791, TRAK1, RPL14, ZNF621, ZNF619, ZNF620, ENTPD3, ENTPD3-AS1, MOBP, LRRC3B, STT3B, GPD1L, AZI2, CMC1, ZNF385D, SNORA62, RPSA,
SNORA6, WDR48, SLC25A38, GORASP1, XIRP1, TTC21A, CSRNP1, CX3CR1, CCR8, ZNF860, OSBPL10, KCNH8, UBP1, ACVR2B, ACVR2B-AS1, SCN10A, XYLB, EXOG, ARPP21, SCN5A, TMPPE, SUSD5, CRTAP, SATB1, CNOT10,
CCR4, TRIM71, GLB1, FBXL2, PPM1H, ZCWPW2, CMTM6, DYNC1LI1, CMTM8, CMTM7, ITGA9, PDCD6IP, SETMAR, ULK4, SCN11A, CLASP2, EIF1B-AS1, MYRIP, MIR4790, ARL8B, EDEM1, SUMF1, EGOT, SDC1, RBMS3,
TRNT1, CRBN, IL5RA, WDR35, CNTN4-AS2, USP15, BHLHE40-AS1, BHLHE40, CTNNB1, MIR3714, DAZL, LOC339862, PLCL2, ITPR1, KCNJ18, KCNJ12, CNTN4, TBC1D5, OXNAD1, DPH3, MIR186, ZRANB2, ZRANB2-AS1, LRRN1, RFTN1,
MIR4270, METTL6, COLQ, EAF1, HACL1, SH3BP5-AS1, NR2C2, CAPN7, COL6A4P1, FGD5-AS1, RBSN, MRPS25, SH3BP5, FGD5, MAP2K3, CHL1, SLC6A6, CCDC174, XPC, TMEM43, CHCHD4, LSM3, MIR563, ANKRD28, FCGBP,
BTD, KRTAP9-2, LINC00606, MIR885, SEC13, GHRLOS, GHRL, LINC00852, HRH1, OR5H14, OR5H1, OR5AC2, OR5H15, GABRR3, BRK1, GRIP2, PTGER3, ARL6, RAD18, LHFPL4, OR5H6, SLC6A11, FAM194C, SLC6A1-AS1, LINC00312,
OR5K1, OR5K2, CLDND1, GPR15, CPOX, SSUH2, FANCD2OS, LOC401052, CIDECP1, FANCD2, CAV3, OXTR, EMC3, ST3GAL6-AS1, TATDN2, IRAK2, FGD5P1, RIOX2, CRYBG3, VGLL4, OR5K4, OR5K3, PRSS46P, OR5H2, SRGAP3,
THUMPD3-AS1, THUMPD3, SETD5, WNT7A, SLC6A1, CAMK1, BRPF1, OGG1, TADA3, ARPC4, ZRANB2-DT, PRRT3, CRELD1, PRRT3-AS1, TPRXL, HDAC11, ST3GAL6, NUP210, MTMR14, VHL, ATP2B2, TRMT10C, PCNP, TAMM41, MKRN2,
MKRN2OS, TIMP4, SYN2, TSEN2, PPARG, LINC00882, JAGN1, CIDEC, IL17RE, IL17RC, RPUSD3, TTLL3, ARPC4-TTLL3, CPNE9, FBLN2, CCDC54, TMEM40, ZBTB11-AS1, ZBTB11, RPL24, ATG7, LNP1, DCBLD2, CTDSPL, PDCL3P4,
GRM7, CDC50CP, CEP97, NXPE3, LINC00620, COL8A1, SNORA7A, RPL32, CAND2, IQSEC1, TOMM70, ARB2BP, IMPG2, SENP7, NFKBIZ, LOC152225, TUSC7, MIR4796, NIT2, TMEM45A, ALCAM, MIR3921, ZPLD1, MIR198, FSTL1,
GTPBP8, TBC1D23, LMCD1-AS1, DUBR, CBLB, LMCD1, GSTM1, ABI3BP, LRRC58, NR1I2, GSK3B, ABCC6P1, SIDT1, MIR4446, SPICE1, CFAP44-AS1, CFAP44, RMP64, CIP2A, NECTIN3, GPR156, NECTIN3-AS1, IGSF11-AS1, B4GALT4, UPK1B,
LINC00879, RETNLB, TRAT1, DRD3, ZNF80, QTRT2, CD86, ZBED2, HHLA2, MYH15, PLCXD2, CMSS1, FILIP1L, LINC00635, LINC01205, DPPA4, CD96, CFAP91, COX17, POPDC2, IFT57, ARHGAP31, PLA1A, NAA50, USF3,
ADPRH, C3orf52, MIR567, GCSAM, POGLUT1, TMEM39A, CD80, TIMMDC1, CD200R1L, CD200R1, NDUFB4, TEX55, HGD, RABL3, TAGLN3, TMPRSS7, ABHD10, GTF2E1, ATP6V1A, PHLDB2, IWS1, ERCC3, MIR4783, MAP3K2, CYP27C1,
PROC, SLC9C1, SLC35A5, CASR, GUCA1C, MIR568, TIGIT, POLQ, ILDR1, DTX3L, HS6ST1, MIX23, LINC00636, CSTA, FAM162A, WDR5B, DZIP3, HCLS1, ZDHHC23, CCDC191, LINC00488, C3orf85, DPPA2, CD47, BOC,
BTLA, CD200, CCDC80, ZBTB20-AS1, PARP14, PARP15, UGGT1, BBX, ATG3, SLC15A2, EAF2, ARGFX, PARP9, KPNA1, STXBP5L, LIMS2, MYO7B, GPR17, GRAMD1C, SFT2D3, SLC49A4, LOC100129550, EPHA6, HSPBAP1, SAP130,
POLR2D, AMMECR1L, SEC22A, IQCB1, GOLGB1, PDIA5, GAP43, WDR33, FBXO40, SEMA5B, HACD2, MYLK-AS1, ADCY5, LSAMP, NSUN3, DHFR2, KANK1, MYLK, CNTLN, CCDC14, ROPN1, CNTN6, STX19, ARL13B, MIR3134,
MIR5002, LAMA2

Low copy number (430):
H2BC10, OR2W1, POLR1H, RPP21, NRSN1, LOC100131289, ZNF204P, ZNF391, H2AC2P, ZNF165, BTN2A3P, IFITM4P, OR5V1, H2BC9, H2BC17, H2BC15, H2BC14, H2BC13, ZSCAN23, ZSCAN26, HCG11, HMGN4, TRIM40, ZNF311, OR2H1,
LOC285819, TRIM26, ZKSCAN8, ZKSCAN4, ZSCAN9, BTN2A2, KLHL2, LOC401242, ABT1, HDGFL1, ZSCAN16, TRIM27, H3C2, SCAND3, UBD, NBAT1, HLA-E, H3C11, H3C10, H3C12, H3C8, H3C7, H3C1, ZSCAN12, OR12D2,
GPX5, MRS2, CMAHP, TRIM61, GK3, FAM218A, ZSCAN12P1, ZNF322, SOX4, C6orf62, BTN3A3, MSMO1, PRR3, LINC01015, HSP90AA6P, TRIM31, TRIM38, ZSCAN31, CYP4F2, TMEM192, MIR578, OR10C1, ID4, BTN3A2, NKAPL,
PGBD1, OR2B3, OR2B2, TOB2P1, PPP1R10, PPP1R11, OR2J3, ABCF1, PRL, KAAG1, ZNF184, OR2B6, ZFP57, GNL1, BTN1A1, H2AC4, H2AC14, H2AC15, H2AC13, H2AC16, H2AC17, TRIM15, TRIM10, OR12D3, H4C13,
LOC100129636, H4C6, ALDH5A1, APELA, HLA-F, H4C7, SLC17A4, SLC17A1, SLC17A2, HLA-A, HLA-L, HLA-J, SLC17A3, H4C1, H4C2, GABBR1, MIR877, HCG4, MOG, CD24, HLA-G, MRPS18B, ACOT13, H4C11, LOC100506122,
H4C12, H1-5, H1-1, LOC554223, OR14J1, H4C8, OR11A1, TDP2, LINC01012, H2AC1, H2BC1, CBR4, SH3RF1, VN1R10P, POM121L2, PRSS16, H2BC12, H2AC12, LOC100270746, H2BC11, H2AC11, MIR3143, H4C9, TRIM60, WDFY3,
ADAM29, ASB5, SPCS3, SPATA4, ANXA10, TLL1, KIAA0319, LINC00240, H2BC3, H3C3, MAS1L, GPLD1, GPX6, ARB2A, POU5F2, DDX60, SCGN, MIR548A1, BTN3A1, RNF39, HPF1, HCG18, TRIM39-RPP21, GMNN, H2BC5,
H2BC6, RIPOR2, SNORD32B, OR2H2, H2BC4, H1-6, TRIM39, H1-4, H4C4, SCRG1, MAGEB6, HMGB2, HCG17, ZKSCAN3, H2AC6, SAP30, AADAT, H1-2, DDX60L, H4C3, HLA-F-AS1, CD226, MIR4276, CEP44, TRAPPC11,
CLDN24, CLDN22, RWDD4, LOC389247, ING2, CDKN2AIP, WWC2, CIBAR1P2, WWC2-AS2, GLRA3, HPGD, DLGAP1-AS5, HCG9, HLA-H, ANKRD37, CFAP96, UFSP2, LRP2BP, CCDC110, CFAP97, SNX25, PDLIM3, VEGFC, RAB25, LAMTOR2,
MEX3A, UBQLN4, WDR17, HFE, NEK1, H2AC8, H1-3, H2BC8, PDE7B, DNAH2, MFAP3L, H3C6, CASP3, LOC728175, PRIMPOL, FBXO8, AGA, CENPU, DNAJC13, SLC25A4, POLR1HASP, KCNJ3, BMPR2, GALNT7, SP110,
BTN2A1, OR2J2, H2AC7, H2BC7, H3C4, H4C5, LINC01093, SLED1, LOC731424, MIR3945, PALLD, LMNA, CSN3, CPE, SPOCK3, DCTD, ATRNL1, STIM1, CYP4V2, HAND2-AS1, FLJ38576, HAND2, CLCN3, E2F3, KLKB1,
STOX2, NEIL3, MBOAT1, TLR3, MGC45800, MIR1305, ABAT, CACNA1B, OTX2-AS1, COBL, GUSBP2, HSP90AA4P, GPM6A, SMIM31, F11, ZFP42, TRIML2, F11-AS1, MTNR1A, OSBPL5, ACSL1, SLC35F3, MARCHF1, SLC25A33, ZNF679,
LOC339975, HELT, OR5E1P, LOC283299, PCCB, TRIML1, FAM107B, CERS6, CDKAL1, SORBS2, IRF2, ENPP6, DUX4L4, CARMIL1, NOS3, LINC00534, B3GAT2, NPSR1-AS1, EGLN1, LINC01098, DLGAP1, PTPRJ, ATP1A4, LOC100506085, PACRG,
LOC100129617, MIR4720, FRG2, FAT1, GAN, PREX2, IRF8, DCUN1D4, SPATA18, SGCB, LRRC66, SLCO4C1, ST8SIA4, GC, DCDC2, FAM149A, LOC728040, CXCL1, CXCL8, PPBP, PF4, CXCL5, CXCL6, ALB, AFP,
AMBN, MIR583, SLCO6A1, SRD5A3-AS1, SRD5A3, USP46, GIN1, PPBPP2, CXCL3, RANBP17, LNX1-AS1, LOC441025, DCK, PCSK1, COX18, PF4V1, LOC100133050, LINC01554, UTP3, JCHAIN, ENAM, RFESD, SPATA9, GPR150, GLRX,
RHOBTB3, ARSK, MUC7, PPIP5K2, MACIR, TMEM165, PDCL2, EPGN, AREG, RASL11B, CABS1, CXCL2, RPL21P44, LINC00290, OCIAD2, GRSF1, NMU, NKX6-1, AFM, LIX1, FAM174A, RGMB, RGMB-AS1, MIR4449, SNORA26,
DANCR, OPRPN, NUDT12, CXCL9, CXCL10, CDKL2, PPEF2, SDAD1, NAAA, RNU6-35P, SLC4A4, CLOCK, ERVMER34-1, BTC, LINC01618, EREG, ERAP1, PAM, CXCL11, CHIC2, NAA11, GK2, CEP135, FIP1L1, LNX1-AS2,
UCHL1, NSUN7, FRG1, LNPEP, SKIC3
